GO term: copper ion transmembrane transport
Species: Candida tropicalis MYA-3404
Database: Gene Ontology annotations
Description: The directed movement of copper cation across a membrane.
Identifier: GO:0035434
Synonyms: copper cation transmembrane transport; copper ion membrane transport
Parent terms: is a copper ion transport; is a monoatomic cation transmembrane transport
Aspect: biological process
Evidence codes: IEA electronic annotation

Genes annotated directly (3):
- CTR2 (low-affinity Cu transporter): acts upstream of or within, IEA
- CTR1 (high-affinity Cu transporter): acts upstream of or within, IEA
- CTRG_03757 (copper transporter family protein): acts upstream of or within, IEA
